CORO1B (Homo sapiens): relations recorded in curated interaction databases

CORO1B interacts with ACTB (BioGRID) [PMID 26344197]; ACTC1 (BioGRID) [PMID 30890647]; ACTG1 (BioGRID) [PMID 26344197]; ACTR2 (BioGRID) [PMID 26344197]; ACTR3 (BioGRID) [PMID 26344197]; ADARB1 (BioGRID) [PMID 32433965]; AHCY (IntAct) [PMID 28877994]; ANLN (IntAct/BioGRID) [PMID 26496610, 31586073]; ARPC2 (IntAct) [PMID 17350576]; ASPDH (BioGRID) [PMID 26344197]; ATF3 (IntAct/BioGRID) [PMID 30833792]; ATP5F1B (BioGRID) [PMID 31536960]; ATP6V1F (BioGRID) [PMID 22939629]; BAP1 (BioGRID) [PMID 35446349]; BCAT1 (BioGRID) [PMID 35831314]; BICD1 (BioGRID) [PMID 28718761]; BICD2 (BioGRID) [PMID 28718761]; BTF3 (BioGRID) [PMID 33644029]; CAPZA2 (IntAct/BioGRID) [PMID 26496610]; CAPZB (BioGRID) [PMID 35831314]; CDH1 (BioGRID) [PMID 25468996]; CDK5RAP2 (BioGRID) [PMID 29162697]; CEBPB (BioGRID) [PMID 35831314]; CEP170 (IntAct/BioGRID) [PMID 26186194, 28514442]; CEP170P1 (BioGRID) [PMID 33961781].
CORO1B interacts with CFTR (IntAct) [PMID 29924966, 31324722, 36012204]; CHMP4B (BioGRID) [PMID 31586073]; CIT (BioGRID) [PMID 31586073]; CLUH (BioGRID) [PMID 35831314]; COPB1 (BioGRID) [PMID 35831314]; COPS7A (IntAct/BioGRID) [PMID 26496610]; CORO1A (IntAct/BioGRID) [PMID 26186194, 28514442, 33961781]; CORO1C (IntAct/DIP/BioGRID) [PMID 22863883, 26655834, 28514442, 33961781, 35271311]; CORO6 (IntAct/BioGRID) [PMID 28514442, 33961781]; CRMP1 (BioGRID) [PMID 22863883]; CSNK1A1 (BioGRID) [PMID 35831314]; CTNNB1 (BioGRID) [PMID 27684187]; CTTN (IntAct/BioGRID) [PMID 22939629, 28877994]; CYB5A (BioGRID) [PMID 31536960]; CYLD (BioGRID) [PMID 31762063]; CYP1A2 (IntAct/BioGRID) [PMID 30021884]; DCAF15 (BioGRID) [PMID 31452512]; DDB1 (BioGRID) [PMID 26344197]; DLAT (BioGRID) [PMID 31536960]; DOK2 (IntAct/BioGRID) [PMID 31980649]; DYNC1LI2 (BioGRID) [PMID 28718761]; E2F4 (BioGRID) [PMID 35253629]; ECT2 (BioGRID) [PMID 31586073]; EHBP1L1 (BioGRID) [PMID 35831314]; EIF4B (BioGRID) [PMID 35831314].
CORO1B interacts with ELOA (BioGRID) [PMID 35831314]; EPPK1 (BioGRID) [PMID 22939629]; ESR2 (BioGRID) [PMID 29509190]; ETF1 (BioGRID) [PMID 22863883]; FGFR1 (IntAct/BioGRID) [PMID 31980649]; FLNA (IntAct/BioGRID) [PMID 26496610]; FN1 (IntAct/BioGRID) [PMID 19738201]; FXR1 (IntAct/BioGRID) [PMID 21653829]; G3BP1 (BioGRID) [PMID 26777405]; GBF1 (BioGRID) [PMID 31519766]; GJB1 (BioGRID) [PMID 30737405]; GLDC (BioGRID) [PMID 34244482]; GLMN (BioGRID) [PMID 35831314]; GRB2 (IntAct) [PMID 12577067]; H2AC18 (BioGRID) [PMID 35271311]; H2AC19 (BioGRID) [PMID 35271311]; H2BC5 (BioGRID) [PMID 35271311]; HACD3 (BioGRID) [PMID 31536960]; HDLBP (BioGRID) [PMID 36244648]; HK1 (BioGRID) [PMID 31536960]; HMGN3 (BioGRID) [PMID 35831314]; HNF4A (BIND) [PMID 14988562]; HOOK3 (BioGRID) [PMID 28718761]; HS1BP3 (BioGRID) [PMID 35831314]; HSPA1A (BioGRID) [PMID 32687490].
CORO1B interacts with HSPA1B (BioGRID) [PMID 32687490]; HSPA4L (BioGRID) [PMID 35831314]; HSPA7 (BioGRID) [PMID 32687490]; IFI30 (BioGRID) [PMID 35831314]; IFT57 (IntAct/BioGRID) [PMID 26186194, 27173435]; IKBKE (IntAct/BioGRID) [PMID 30021884]; ILF3 (BioGRID) [PMID 31536960]; IQGAP1 (IntAct/BioGRID) [PMID 26496610, 35831314]; KARS1 (BioGRID) [PMID 31536960]; KBTBD4 (BioGRID) [PMID 33417871]; KIF14 (BioGRID) [PMID 31586073]; KIF20A (BioGRID) [PMID 31586073]; KPNA2 (BioGRID) [PMID 21988832]; LHX4 (IntAct/BioGRID) [PMID 32296183]; LIMA1 (IntAct/BioGRID) [PMID 26496610]; LRRC59 (BioGRID) [PMID 31536960]; LSM2 (BioGRID) [PMID 26344197]; LUZP4 (BioGRID) [PMID 25662211]; MAB21L2 (IntAct/BioGRID) [PMID 30833792]; MAGEL2 (BioGRID) [PMID 34265304]; MAP1LC3B (BioGRID) [PMID 33545068]; MAPT (IntAct) [PMID 35063084]; MCCC2 (BioGRID) [PMID 31536960]; MICU1 (HPRD) [PMID 16027158]; MRPL1 (BioGRID) [PMID 26344197].
CORO1B interacts with MTCH2 (BioGRID) [PMID 27684187]; MTMR7 (BioGRID) [PMID 27432908]; MYC (BioGRID) [PMID 29467282, 35013218, 36424410]; MYH9 (IntAct/BioGRID) [PMID 26496610]; MYO18A (IntAct/BioGRID) [PMID 26496610]; MYO19 (IntAct/BioGRID) [PMID 26496610]; MYO5C (IntAct/BioGRID) [PMID 26496610]; NAA40 (BioGRID) [PMID 33916271]; NAPA (IntAct) [PMID 28877994]; NAPG (IntAct/BioGRID) [PMID 28877994, 35831314]; NDN (IntAct/BioGRID) [PMID 32529326]; NDUFB10 (BioGRID) [PMID 31536960]; NDUFB9 (BioGRID) [PMID 31536960]; NFYB (BioGRID) [PMID 26344197]; NFYC (BioGRID) [PMID 26344197]; NMRAL1 (BioGRID) [PMID 31796584]; NUDC (BioGRID) [PMID 22863883]; NUP107 (BioGRID) [PMID 22939629]; OSBP (BioGRID) [PMID 22863883]; OTUD6B (BioGRID) [PMID 22863883]; PAPOLA (BioGRID) [PMID 22863883]; PARN (BioGRID) [PMID 35831314]; PARP1 (BioGRID) [PMID 35013556, 35271311]; PARS2 (BioGRID) [PMID 31536960]; PARVA (BioGRID) [PMID 22863883].
CORO1B interacts with PGAM5 (BioGRID) [PMID 31536960]; PHGDH (IntAct) [PMID 28877994]; PHKB (BioGRID) [PMID 26344197]; PHLPP1 (BioGRID) [PMID 33397691]; PLEKHA7 (IntAct) [PMID 28877994]; PLEKHG7 (IntAct/BioGRID) [PMID 30021884]; POLR1C (BioGRID) [PMID 21988832]; PPP1CB (IntAct/BioGRID) [PMID 26496610]; PPP3CA (BioGRID) [PMID 35831314]; PRKAR1A (IntAct/BioGRID) [PMID 31980649]; PRKCA (HPRD) [PMID 16027158]; PRKD2 (BioGRID) [PMID 30652415]; PRKN (BioGRID) [PMID 35256949, 35509820]; RAD23A (BioGRID) [PMID 26344197]; RAD23B (BioGRID) [PMID 26344197]; RAF1 (BioGRID) [PMID 36244648]; RARS1 (BioGRID) [PMID 31536960]; RASA1 (IntAct/BioGRID) [PMID 31980649]; RBM8A (BioGRID) [PMID 35831314]; RHBDD1 (BioGRID) [PMID 31177093]; RHBDF2 (BioGRID) [PMID 31177093]; RNF41 (BioGRID) [PMID 29560723]; RPL9 (BioGRID) [PMID 35831314]; RPL9P7 (BioGRID) [PMID 35831314]; RPL9P8 (BioGRID) [PMID 35831314].
CORO1B interacts with RPN1 (IntAct) [PMID 28877994]; RPN2 (BioGRID) [PMID 36168628]; RPRD1B (IntAct) [PMID 28877994]; RPSA (IntAct) [PMID 28877994]; RRBP1 (IntAct) [PMID 28877994]; RSPRY1 (IntAct) [PMID 28877994]; RUVBL2 (BioGRID) [PMID 26344197]; RYBP (IntAct) [PMID 34316702]; SAFB (IntAct/BioGRID) [PMID 22939629, 28877994]; SDC4 (IntAct) [PMID 28877994]; SEC13 (IntAct) [PMID 28877994]; SEC23A (IntAct) [PMID 28877994]; SEC23B (IntAct) [PMID 28877994]; SEC24C (IntAct) [PMID 28877994]; SEC62 (BioGRID) [PMID 32788342]; SEH1L (IntAct) [PMID 28877994]; SEMA7A (IntAct) [PMID 28877994]; SEPHS1 (IntAct) [PMID 28877994]; SEPTIN2 (IntAct) [PMID 28877994]; SEPTIN7 (IntAct) [PMID 28877994]; SERPINH1 (IntAct) [PMID 28877994]; SET (IntAct) [PMID 28877994]; SETD1A (IntAct) [PMID 28877994]; SF1 (IntAct) [PMID 28877994]; SFPQ (IntAct) [PMID 28877994].
CORO1B interacts with SFTPA2 (BioGRID) [PMID 26344197]; SGF29 (IntAct) [PMID 28877994]; SGTA (IntAct) [PMID 28877994]; SH3BGRL (IntAct/BioGRID) [PMID 31980649]; SH3GL1 (IntAct) [PMID 28877994]; SH3KBP1 (IntAct) [PMID 28877994]; SHKBP1 (IntAct) [PMID 28877994]; SIPA1L3 (IntAct) [PMID 28877994]; SIRT6 (BioGRID) [PMID 24169447]; SLBP (IntAct) [PMID 28877994]; SLC25A13 (BioGRID) [PMID 31536960]; SMN1 (IntAct) [PMID 28877994]; SMN2 (IntAct) [PMID 28877994]; SMTN (IntAct) [PMID 28877994]; SNRNP70 (IntAct) [PMID 28877994]; SNU13 (BioGRID) [PMID 26344197]; SNW1 (IntAct) [PMID 28877994]; SNX9 (IntAct) [PMID 28877994]; SORBS1 (IntAct) [PMID 28877994]; SORBS2 (IntAct) [PMID 28877994]; SOX2 (IntAct/BioGRID) [PMID 23667531]; SPDL1 (BioGRID) [PMID 30258100]; SPINT1 (IntAct) [PMID 28877994]; SPTAN1 (IntAct) [PMID 28877994]; SPTBN1 (IntAct) [PMID 28877994].
CORO1B interacts with SPTBN2 (BioGRID) [PMID 26344197]; SQSTM1 (IntAct/BioGRID) [PMID 28877994, 33545068]; SRC (IntAct) [PMID 28877994]; SRRM2 (IntAct) [PMID 28877994]; SRRT (IntAct) [PMID 28877994]; SRSF12 (IntAct/BioGRID) [PMID 30021884]; SSH1 (IntAct/HPRD) [PMID 17350576]; SSH3 (BioGRID) [PMID 35831314]; SSR1 (IntAct) [PMID 28877994]; STOML2 (IntAct) [PMID 28877994]; STON2 (IntAct) [PMID 28877994]; SWAP70 (BioGRID) [PMID 22863883]; SYNPO (IntAct/BioGRID) [PMID 26496610]; TAF6 (BioGRID) [PMID 35831314]; TARS1 (BioGRID) [PMID 22863883]; TBC1D17 (BioGRID) [PMID 22863883]; TELO2 (BioGRID) [PMID 22939629]; TERF1 (IntAct/BioGRID) [PMID 21044950]; TES (BioGRID) [PMID 28378594]; THAP8 (BioGRID) [PMID 33961781]; TIPARP (BioGRID) [PMID 35439318]; TIPRL (BioGRID) [PMID 26344197]; TOP3B (BioGRID) [PMID 35748872]; TPM2 (BioGRID) [PMID 22939629]; TPP1 (BioGRID) [PMID 31536960].
CORO1B interacts with TRIM15 (BioGRID) [PMID 25450970]; TRIM28 (BioGRID) [PMID 29955894]; TRIM37 (BioGRID) [PMID 33194618]; TRIM67 (BioGRID) [PMID 36215168]; TXNL1 (BioGRID) [PMID 26344197, 35831314]; UBC (BioGRID) [PMID 27182664]; USP14 (BioGRID) [PMID 30425250]; USP5 (BioGRID) [PMID 35831314]; VCP (BioGRID) [PMID 29599191]; VMP1 (IntAct/BioGRID) [PMID 30833792]; VPS26A (BioGRID) [PMID 22863883]; ZRANB1 (BioGRID) [PMID 35944360]; ZRANB2 (BioGRID) [PMID 22863883]; ZYX (BioGRID) [PMID 22863883].